# Tbx21

Organism: Mus musculus
Source: miEAA, TransmiR Transcription factors precursor

microRNAs (149):
mmu-let-7g, mmu-mir-101a, mmu-mir-101c, mmu-mir-103-2, mmu-mir-1198, mmu-mir-12185, mmu-mir-12191, mmu-mir-12192, mmu-mir-12193, mmu-mir-12196, mmu-mir-132, mmu-mir-15a, mmu-mir-16-1, mmu-mir-17, mmu-mir-1893, mmu-mir-1894, mmu-mir-18a, mmu-mir-1930, mmu-mir-1933, mmu-mir-1938, mmu-mir-1942, mmu-mir-1945, mmu-mir-1948, mmu-mir-199a-2, mmu-mir-19a,
mmu-mir-19b-1, mmu-mir-207, mmu-mir-20a, mmu-mir-210, mmu-mir-212, mmu-mir-214, mmu-mir-26b, mmu-mir-2861, mmu-mir-3064, mmu-mir-3077, mmu-mir-3083b, mmu-mir-3084-1, mmu-mir-3089, mmu-mir-3094, mmu-mir-32, mmu-mir-324, mmu-mir-339, mmu-mir-342, mmu-mir-3473e, mmu-mir-3960, mmu-mir-466q, mmu-mir-491, mmu-mir-5103, mmu-mir-5122, mmu-mir-5125,
mmu-mir-5131, mmu-mir-5617, mmu-mir-5619, mmu-mir-5623, mmu-mir-5624, mmu-mir-5627, mmu-mir-6236, mmu-mir-6361, mmu-mir-6371, mmu-mir-6374, mmu-mir-6391, mmu-mir-6418, mmu-mir-6541, mmu-mir-687, mmu-mir-688, mmu-mir-6898, mmu-mir-6904, mmu-mir-6905, mmu-mir-6907, mmu-mir-6910, mmu-mir-6913, mmu-mir-6920, mmu-mir-6924, mmu-mir-6927, mmu-mir-6930,
mmu-mir-6934, mmu-mir-695, mmu-mir-6952, mmu-mir-6954, mmu-mir-6958, mmu-mir-6959, mmu-mir-6966, mmu-mir-6967-1, mmu-mir-6967-2, mmu-mir-697, mmu-mir-6970, mmu-mir-6971, mmu-mir-6975, mmu-mir-6977, mmu-mir-6979, mmu-mir-6987, mmu-mir-6988, mmu-mir-6999, mmu-mir-7000, mmu-mir-7001, mmu-mir-7008, mmu-mir-7009, mmu-mir-7012, mmu-mir-7015, mmu-mir-7017,
mmu-mir-7020, mmu-mir-7023, mmu-mir-7024, mmu-mir-7026, mmu-mir-7028, mmu-mir-7030, mmu-mir-7031, mmu-mir-7035, mmu-mir-7036b, mmu-mir-7037, mmu-mir-7038, mmu-mir-7041, mmu-mir-7044, mmu-mir-7048, mmu-mir-7052, mmu-mir-7054, mmu-mir-7055, mmu-mir-7058, mmu-mir-7059, mmu-mir-7061, mmu-mir-7063, mmu-mir-7065, mmu-mir-7066, mmu-mir-7068, mmu-mir-707,
mmu-mir-7081, mmu-mir-7088, mmu-mir-7089, mmu-mir-719, mmu-mir-7237, mmu-mir-744, mmu-mir-7655, mmu-mir-7661, mmu-mir-7669, mmu-mir-7671, mmu-mir-7675, mmu-mir-7681, mmu-mir-7683, mmu-mir-8094, mmu-mir-8096, mmu-mir-8097, mmu-mir-8098, mmu-mir-8102, mmu-mir-8115, mmu-mir-8119, mmu-mir-877, mmu-mir-92a-1, mmu-mir-92b, mmu-mir-9769
